developmental and epileptic encephalopathy 1
Drosophila melanogaster, Alliance of Genome Resources disease annotations

A developmental and epileptic encephalopathy characterized by X-linked recessive inheritance of frequent tonic seizures or spasms beginning in infancy that has material basis in mutation in the ARX gene on chromosome Xp21.

Identifier: DOID:0080468
Synonyms: DEE1; early infantile epileptic encephalopathy 1; EIEE1; infantile epileptic-dyskinetic encephalopathy; ISSX1; X-linked infantile spasms
Parent terms: is a early infantile epileptic encephalopathy; is a X-linked recessive disease; is a developmental and epileptic encephalopathy
Evidence codes: IEA electronic annotation

Associated genes (2):
- al (aristaless): implicated via orthology, IEA based on ARX (Hsa), arxa (Dre)
- hbn (homeobrain): implicated via orthology, IEA based on ARX (Hsa)
